Organism: Caenorhabditis elegans
Source: Gene Ontology annotations
Aspect: biological process
Evidence codes: HEP high-throughput expression pattern; IBA biological aspect of ancestor; IEA electronic annotation; IEP expression pattern; IGI genetic interaction; IMP mutant phenotype

Genes annotated directly (226):
- abf-3 (AntiBacterial Factor related): involved in, IEP PMID:30250464; IMP PMID:30250464
- acdh-1: involved in, IMP PMID:16968778
- apm-1: involved in, HEP PMID:16968778
- aqp-1: involved in, IGI with daf-2 PMID:19454349; IGI with daf-16 PMID:19454349; IGI with pmk-1 PMID:19454349; IMP PMID:19454349
- aqp-10: involved in, HEP PMID:16968778
- argn-1 (Arginase): involved in, HEP PMID:16968778
- asp-12: involved in, HEP PMID:16968778
- asp-14: involved in, HEP PMID:16968778
- C08E8.4 (NADAR domain-containing protein): involved in, HEP PMID:16968778
- C14C6.5: involved in, HEP PMID:16968778
- C17H12.6: involved in, HEP PMID:16968778; IBA
- C18E9.9 (MARVEL domain-containing protein): involved in, HEP PMID:16968778
- C25D7.5: involved in, HEP PMID:16968778
- C29F3.7: involved in, HEP PMID:16968778
- C32H11.4: involved in, HEP PMID:16968778; IBA
- C33H5.13: involved in, HEP PMID:16968778
- C34H4.1: involved in, HEP PMID:16968778
- C39H7.4: involved in, HEP PMID:16968778
- C42D8.1: involved in, HEP PMID:16968778
- C49C3.9: involved in, HEP PMID:16968778; IMP PMID:16968778
- C49G7.10: involved in, HEP PMID:16968778
- C50F4.9: involved in, HEP PMID:16968778
- C55A6.7: involved in, IMP PMID:16968778
- cdc-50.B: involved in, HEP PMID:16968778
- cdr-4: involved in, HEP PMID:16968778
- clc-1: involved in, HEP PMID:16968778; IMP PMID:21209831
- clc-11: involved in, HEP PMID:16968778
- clc-19: involved in, HEP PMID:16968778
- cld-9: involved in, HEP PMID:16968778; IBA
- clec-186: involved in, HEP PMID:16968778
- clec-187: involved in, HEP PMID:16968778
- clec-41 (Cubilin): involved in, HEP PMID:16968778
- clec-62: involved in, HEP PMID:16968778
- clec-66: involved in, HEP PMID:16968778
- clec-68: involved in, HEP PMID:16968778
- clec-86: involved in, HEP PMID:16968778
- cnc-1: involved in, IMP PMID:19198592
- cnc-11: involved in, IMP PMID:19198592
- cnc-2: involved in, IMP PMID:19198592
- cnc-4: involved in, IMP PMID:19198592
- cnc-5: involved in, IMP PMID:19198592
- cnc-6: involved in, IEP PMID:15048112; IBA
- cnnm-3 (Metal transporter cnnm-3): involved in, HEP PMID:16968778
- col-179: involved in, IMP PMID:16968778
- comt-2: involved in, HEP PMID:16968778
- cpr-3: involved in, HEP PMID:16968778
- crn-2: involved in, HEP PMID:16968778
- cyp-35A5: involved in, HEP PMID:16968778
- D2007.1: involved in, HEP PMID:16968778
- daf-16: involved in, IMP PMID:19454349
- daf-4: involved in, IMP PMID:19198592
- dbl-1: involved in, IMP PMID:19198592
- dct-17: involved in, HEP PMID:16968778; IMP PMID:19023415; IBA
- decr-1.1: involved in, IMP PMID:16968778
- dkf-2: involved in, IMP PMID:19371715; IMP PMID:27662904
- dod-17: involved in, HEP PMID:16968778; IBA
- dod-19: involved in, HEP PMID:16968778
- dod-22: involved in, HEP PMID:16968778; IMP PMID:20644623; IBA
- dod-24: involved in, HEP PMID:16968778
- drd-50: involved in, HEP PMID:16968778; IMP PMID:19023415; IBA
- elt-2 (Transcription factor elt-2): involved in, IMP PMID:16968778
- endu-2: involved in, IMP PMID:16968778
- F01D5.1: involved in, HEP PMID:16968778; IBA
- F01D5.3: involved in, HEP PMID:16968778; IBA
- F01D5.5 (ShKT domain-containing protein): involved in, HEP PMID:16968778; IBA
- F08F3.4: involved in, HEP PMID:16968778
- F08G2.5: involved in, HEP PMID:16968778
- F11D11.3: involved in, HEP PMID:16968778
- F13A7.11: involved in, HEP PMID:16968778
- F16H6.10: involved in, HEP PMID:16968778
- F18G5.6: involved in, HEP PMID:16968778
- F18H3.4: involved in, HEP PMID:16968778
- F20G2.5: involved in, HEP PMID:16968778; IMP PMID:16968778; IBA
- F22H10.2: involved in, HEP PMID:16968778
- F26F2.1: involved in, IEP (occurs in intestinal cell) PMID:24945527
- F31F7.1: involved in, HEP PMID:16968778
- F35E12.6: involved in, HEP PMID:16968778; IBA
- F39G3.5: involved in, HEP PMID:16968778
- F40A3.1 (Conserved secreted protein): involved in, HEP PMID:16968778
- F41C3.8: involved in, HEP PMID:16968778; IMP PMID:16968778
- F52E1.5: involved in, HEP PMID:16968778
- F53A9.6: involved in, HEP PMID:16968778
- F54D5.4: involved in, HEP PMID:16968778
- F55G11.2: involved in, HEP PMID:16968778; IBA
- F55G11.7: involved in, HEP PMID:16968778; IBA
- F55G11.8: involved in, HEP PMID:16968778; IBA
- F56D2.5: involved in, HEP PMID:16968778
- F56F10.1: involved in, HEP PMID:16968778
- F59B1.8: involved in, HEP PMID:16968778
- fat-2: involved in, IEP PMID:19023415
- fat-6: involved in, IEP PMID:19023415
- fbxa-105: involved in, HEP PMID:16968778
- fbxa-116: involved in, HEP PMID:16968778
- fbxa-150: involved in, HEP PMID:16968778
- fbxa-151: involved in, HEP PMID:16968778
- fbxa-30: involved in, HEP PMID:16968778
- fbxa-59: involved in, HEP PMID:16968778
- fbxa-60: involved in, HEP PMID:16968778
- fbxa-78: involved in, HEP PMID:16968778
- fbxc-58: involved in, HEP PMID:16968778
- fdr-1: involved in, HEP PMID:16968778
- fos-1: involved in, HEP PMID:16968778
- fshr-1: involved in, IMP (occurs in intestinal cell) PMID:26360906
- gpx-1 (Glutathione peroxidase 1): involved in, HEP PMID:16968778
- gst-1: involved in, IMP PMID:16968778
- gst-13: involved in, HEP PMID:16968778
- gst-24: involved in, HEP PMID:16968778
- gst-38: involved in, HEP PMID:16968778
- gst-5: involved in, HEP PMID:16968778
- gst-6: involved in, HEP PMID:16968778
- gst-7: involved in, HEP PMID:16968778
- gstk-1: involved in, HEP PMID:16968778
- H20E11.3 (CUB-like domain-containing protein): involved in, HEP PMID:16968778; IBA
- his-1: involved in, IEP PMID:16968778; IMP PMID:16968778
- his-10: involved in, IEP PMID:16968778; IMP PMID:16968778
- his-11: involved in, IEP PMID:16968778; IEA
- his-12: involved in, IEP PMID:16968778; IMP PMID:16968778
- his-14: involved in, IEP PMID:16968778; IMP PMID:16968778
- his-15: involved in, IEP PMID:16968778; IEA
- his-16 (Histone H2A): involved in, IEP PMID:16968778; IMP PMID:16968778
- his-18: involved in, IEP PMID:16968778; IMP PMID:16968778
- his-19: involved in, IEP PMID:16968778; IMP PMID:16968778
- his-21: involved in, IEP PMID:16968778; IMP PMID:16968778
- his-26: involved in, IEP PMID:16968778; IMP PMID:16968778
- his-28: involved in, IEP PMID:16968778; IMP PMID:16968778
- his-29: involved in, IEP PMID:16968778; IEA
- his-3: involved in, IEP PMID:16968778; IMP PMID:16968778
- his-30: involved in, IEP PMID:16968778; IMP PMID:16968778
- his-31: involved in, IEP PMID:16968778; IMP PMID:16968778
- his-33 (Histone H2A): involved in, IEP PMID:16968778; IMP PMID:16968778
- his-34: involved in, IEP PMID:16968778; IEA
- his-37: involved in, IEP PMID:16968778; IMP PMID:16968778
- his-38: involved in, IEP PMID:16968778; IMP PMID:16968778
- his-43: involved in, IEP PMID:16968778; IMP PMID:16968778
- his-44: involved in, IEP PMID:16968778; IEA
- his-46: involved in, IEP PMID:16968778; IMP PMID:16968778
- his-47: involved in, IEP PMID:16968778; IMP PMID:16968778
- his-48: involved in, IEP PMID:16968778; IEA
- his-5: involved in, IEP PMID:16968778; IMP PMID:16968778
- his-50: involved in, IEP PMID:16968778; IMP PMID:16968778
- his-51: involved in, IEP PMID:16968778; IMP PMID:16968778
- his-53: involved in, IEP PMID:16968778; IMP PMID:16968778
- his-56: involved in, IEP PMID:16968778; IMP PMID:16968778
- his-57: involved in, IEP PMID:16968778; IMP PMID:16968778
- his-58: involved in, IEP PMID:16968778; IEA
- his-60: involved in, IEP PMID:16968778; IMP PMID:16968778
- his-61: involved in, IEP PMID:16968778; IMP PMID:16968778
- his-62: involved in, IEP PMID:16968778; IEA
- his-64: involved in, IEP PMID:16968778; IMP PMID:16968778
- his-65: involved in, IEP PMID:16968778; IMP PMID:16968778
- his-66: involved in, IEP PMID:16968778; IEA
- his-67: involved in, IEP PMID:16968778; IMP PMID:16968778
- his-68: involved in, IEP PMID:16968778; IMP PMID:16968778
- his-7: involved in, IEP PMID:16968778; IMP PMID:16968778
- hsf-1: involved in, IMP PMID:19454349
- ins-11: involved in, HEP PMID:16968778
- irg-1: involved in, HEP PMID:16968778
- irg-2: involved in, HEP PMID:16968778
- irg-3 (Infection Response Gene): involved in, HEP PMID:16968778
- irg-4: involved in, HEP PMID:16968778; IMP PMID:16968778; IMP PMID:19023415; IBA
- irg-8: involved in, HEP PMID:16968778
- K04A8.1: involved in, HEP PMID:16968778
- K05F1.10: involved in, HEP PMID:16968778
- K08D8.4: involved in, HEP PMID:16968778
- K08D8.5: involved in, HEP PMID:16968778
- K09D9.1: involved in, HEP PMID:16968778
- K12H4.7: involved in, HEP PMID:16968778
- klf-3: involved in, HEP PMID:16968778
- lys-1: involved in, HEP PMID:16968778; IMP PMID:21209831; IBA
- lys-2: involved in, HEP PMID:16968778; IMP PMID:19023415; IBA
- lys-7: involved in, IMP PMID:19023415; IBA
- M04C3.2 (SNF2 N-terminal domain-containing protein): involved in, HEP PMID:16968778
- maoc-1: involved in, IMP PMID:16968778
- mev-1: involved in, IMP PMID:9989496
- mig-2: involved in, HEP PMID:16968778
- nhr-112: involved in, HEP PMID:16968778; IMP PMID:16968778; IBA
- nhr-115: involved in, HEP PMID:16968778
- nhr-57: involved in, HEP PMID:16968778
- nlp-33: involved in, IEP PMID:15048112
- nspg-10: involved in, HEP PMID:16968778
- nsy-1: involved in, IMP PMID:12142542
- orai-1: involved in, HEP PMID:16968778
- pals-5: involved in, IEP (occurs in intestinal cell) PMID:24945527
- PDB1.1: involved in, HEP PMID:16968778
- pgp-1: involved in, IGI with pgp-3 PMID:9989496
- pgp-3: involved in, IGI with pgp-1 PMID:9989496
- pmk-1: involved in, IMP PMID:12526744; IMP PMID:19454349
- pnp-1 (Purine nucleoside phosphorylase): involved in, HEP PMID:16968778
- pqm-1: involved in, HEP PMID:16968778; IMP PMID:16968778
- prx-11: involved in, IMP PMID:16968778
- pyp-1: involved in, HEP PMID:16968778
- R02D3.8: involved in, HEP PMID:16968778
- R12E2.13: involved in, HEP PMID:16968778
- rad-8: involved in, IMP PMID:9989496
- rsu-1 (Ras suppressor protein 1): involved in, HEP PMID:16968778
- sek-1: involved in, IMP PMID:12142542; IMP PMID:19454349
- set-11: involved in, HEP PMID:16968778
- sir-2.2: involved in, HEP PMID:16968778
- skr-3: involved in, HEP PMID:16968778; IMP PMID:16968778
- sma-3 (Dwarfin sma-3): involved in, IMP PMID:19198592
- sma-6: involved in, IMP PMID:19198592
- spp-1: involved in, IMP PMID:19023415; IGI with daf-2 PMID:19454349; IGI with daf-16 PMID:19454349; IGI with pmk-1 PMID:19454349
- spp-18: involved in, HEP PMID:16968778
- spp-3: involved in, HEP PMID:16968778
- srdf-2.2: involved in, HEP PMID:16968778
- swt-7: involved in, HEP PMID:16968778; IMP PMID:16968778
- sysm-1: involved in, HEP PMID:16968778; IBA
- T19D12.4: involved in, HEP PMID:16968778; IMP PMID:16968778
- T25D10.1: involved in, HEP PMID:16968778
- tag-244: involved in, HEP PMID:16968778
- thn-1: involved in, IMP PMID:16968778
- trf-1: involved in, IMP PMID:17975555
- tsp-1: involved in, HEP PMID:16968778
- txt-9: involved in, HEP PMID:16968778
- ugt-44: involved in, HEP PMID:16968778
- ulp-4: involved in, IMP (happens during mitochondrial unfolded protein response) PMID:30642431
- vab-9: involved in, IMP PMID:16968778
- valv-1: involved in, HEP PMID:16968778
- vem-1: involved in, HEP PMID:16968778
- Y17G7B.8: involved in, HEP PMID:16968778
- Y41C4A.8: involved in, HEP PMID:16968778
- Y43F8B.2: involved in, HEP PMID:16968778
- zip-10: involved in, HEP PMID:16968778
- ZK1055.7: involved in, HEP PMID:16968778
- ZK1320.2: involved in, HEP PMID:16968778
- ZK228.4: involved in, HEP PMID:16968778

Genes annotated directly: involved in, IEA (10):
his-41, his-22, dapk-1, pkc-3, his-54, his-20, pik-1, his-52, his-8, his-4

Genes annotated directly: involved in, IBA (104):
- Y17G9B.5 (Evolutionarily conserved signaling intermediate in Toll pathway, mitochondrial)
- C37A5.3 (FIP (Fungus-Induced Protein) Related)
- try-5 (Trypsin-like protease try-5)
- try-9 (Peptidase S1 domain-containing protein)
- tag-293 (ShKT domain-containing protein)
- lys-6 (LYSozyme)
- irg-5 (CUB-like domain-containing protein)
- Y39G8B.10 (ShKT domain-containing protein)
- F55G11.6 (CUB-like domain-containing protein)
- C18D11.6 (Glycine rich superfamily member)
- F46B3.1 (ShKT domain-containing protein)
- E04D5.4 (ShKT domain-containing protein)
- fipr-24 (FIP (Fungus-Induced Protein) Related)
- ZK218.5 (ShKT domain-containing protein)
- C09E7.8 (RING-type domain-containing protein)
- try-4 (Peptidase S1 domain-containing protein)
- M01H9.2 (ShKT domain-containing protein)
- C37A5.5 (FIP (Fungus-Induced Protein) Related)
- lys-8 (LYSozyme)
- C17H12.8 (CUB-like domain-containing protein)
- C16A11.5 (DUF7809 domain-containing protein;FRIGIDA-like protein;PX domain-containing protein)
- F35E8.10 (ShKT domain-containing protein)
- lys-5 (Lysozyme-like protein 5)
- nhr-139 (Nuclear receptor domain-containing protein)
- nhr-63 (Nuclear Hormone Receptor family)
- phat-4 (ShKT domain-containing protein)
- C14C11.4 (CUB-like domain-containing protein)
- Y45F3A.8 (ShKT domain-containing protein)
- F07C4.6 (ShKT domain-containing protein)
- lys-9 (Glycoside hydrolase family 25 protein)
- M163.11 (ShKT domain-containing protein)
- nhr-94 (NR LBD domain-containing protein;Nuclear Hormone Receptor family)
- fipr-22 (FIP (Fungus-Induced Protein) Related)
- T05B4.10 (ShKT domain-containing protein)
- C49G7.13 (CUB-like domain-containing protein)
- F35E8.9 (ShKT domain-containing protein)
- phat-5 (ShKT domain-containing protein)
- T05B4.12 (ShKT domain-containing protein)
- F35E12.9 (CUB-like domain-containing protein;CUB_2 domain-containing protein)
- ZK673.1 (ShKT domain-containing protein;uncharacterized protein)
- H20E11.1 (CUB-like domain-containing protein)
- T06C12.14 (ShKT domain-containing protein)
- F35E12.10 (CUB-like domain-containing protein)
- C18D11.10 (uncharacterized protein)
- H20E11.2 (CUB-like domain-containing protein)
- nhr-163 (Nuclear receptor domain-containing protein)
- M05D6.8 (ShKT domain-containing protein)
- T05B4.9 (ShKT domain-containing protein)
- F10A3.4 (CUB-like domain-containing protein)
- F16H6.3 (ShKT domain-containing protein)
- K10D11.2 (CUB-like domain-containing protein)
- nhr-162 (NR LBD domain-containing protein)
- Y73C8C.3 (DUF7809 domain-containing protein)
- F26D2.13 (ShKT domain-containing protein)
- nhr-50 (Nuclear receptor domain-containing protein)
- Y105C5B.11 (RING-type domain-containing protein)
- try-10 (Peptidase S1 domain-containing protein)
- M04G7.1 (ShKT domain-containing protein)
- Y39G8B.7 (ShKT domain-containing protein)
- F07C4.10 (ShKT domain-containing protein)
- F54B11.11 (CUB-like domain-containing protein)
- phat-7 (ShKT domain-containing protein)
- F52G3.5 (ShKT domain-containing protein)
- F35E8.1 (ShKT domain-containing protein)
- lys-3 (Lysozyme-like protein 3)
- ZK218.1 (ShKT domain-containing protein)
- C32H11.3 (CUB-like domain-containing protein)
- F35E8.7 (ShKT domain-containing protein)
- F35E8.2 (uncharacterized protein)
- T05B4.8 (ShKT domain-containing protein)
- C09E7.7 (DUF7809 domain-containing protein)
- ZK218.3 (ShKT domain-containing protein)
- F35E12.2 (CUB-like domain-containing protein;CUB_2 domain-containing protein)
- F19B10.10 (DUF7809 domain-containing protein)
- fipr-23 (FIP (Fungus-Induced Protein) Related)
- lys-10 (LYSozyme)
- C18D11.9 (uncharacterized protein)
- lys-4 (LYSozyme)
- F49F1.5 (ShKT domain-containing protein)
- F35E8.13 (ShKT domain-containing protein)
- ZK218.7 (ShKT domain-containing protein)
- F35E8.6 (ShKT domain-containing protein)
- try-3 (Peptidase S1 domain-containing protein)
- nhr-140 (Nuclear Hormone Receptor family)
- nhr-271 (Nuclear Hormone Receptor family)
- Y73C8C.8 (RING-type domain-containing protein)
- T22B2.1 (RING-type domain-containing protein)
- mbug-1 (CUB-like domain-containing protein)
- Y47G6A.14 (RING-type domain-containing protein)
- dct-19 (CUB-like domain-containing protein)
- F07C4.11 (ShKT domain-containing protein)
- mul-1 (ShKT domain-containing protein)
- phat-3 (ShKT domain-containing protein)
- F01D5.2 (ShKT domain-containing protein)
- F49F1.7 (ShKT domain-containing protein)
- Y39G8B.9 (ShKT domain-containing protein)
- nhr-161 (Nuclear Hormone Receptor family)
- Y46H3D.8 (ShKT domain-containing protein)
- T05B4.13 (ShKT domain-containing protein)
- F26D2.14 (ShKT domain-containing protein)
- ZK218.11 (ShKT domain-containing protein)
- K03A11.6 (ShKT domain-containing protein)
- nhr-150 (Nuclear hormone receptor family member nhr-150)
- C37A5.6 (FIP (Fungus-Induced Protein) Related)

Further genes annotated to more specific terms (9):
atf-7, gpa-12, ilys-3, nipi-3, nlp-29, rack-1, tir-1, tpa-1, zip-2

GO term: innate immune response
Innate immune responses are defense responses mediated by germline encoded components that directly recognize components of potential pathogens.
Identifier: GO:0045087
Synonyms: innate immunity; nonspecific immune response
Parent terms: is a immune response; is a defense response to symbiont
Child terms with annotated genes: antifungal innate immune response (6); antibacterial innate immune response (12)
